Organism: Saccharomyces cerevisiae S288C
Source: Gene Ontology annotations
Aspect: biological process
Evidence codes: IGI genetic interaction

Genes annotated directly (1):
- CHD1 (chromatin-remodeling ATPase CHD1): involved in, IGI with ORC2 PMID:18245327; IGI with MEC1 PMID:18245327; IGI with SPT16 PMID:18245327; IGI with SET2 PMID:18245327; 2 more

Further genes annotated to more specific terms (9):
- RIF1 (DNA-binding protein RIF1)
- MSH6 (mismatch repair ATPase MSH6)
- CSM3 (Csm3p)
- CDC16 (anaphase promoting complex subunit CDC16)
- FOB1 (replication fork barrier binding protein FOB1)
- TOF1 (Tof1p)
- MSH2 (mismatch repair ATPase MSH2)
- RAD9 (chromatin-binding protein RAD9)
- MSH3 (mismatch repair protein MSH3)

GO term: negative regulation of DNA-templated DNA replication
Any process that stops, prevents, or reduces the frequency, rate or extent of DNA-dependent DNA replication.
Identifier: GO:2000104
Synonyms: negative regulation of DNA-dependent DNA replication
Parent terms: is a negative regulation of DNA replication; is a regulation of DNA-templated DNA replication
Regulates: negatively regulates DNA-templated DNA replication
Child terms with annotated genes: negative regulation of DNA-templated DNA replication initiation (2); replication fork arrest (6); negative regulation of DNA strand resection involved in replication fork processing (1); negative regulation of nuclear cell cycle DNA replication (1)
